# anovulation

Organism: Homo sapiens
Source: Harmonizome dataset DISEASES Text-mining Gene-Disease Association Evidence Scores
Set type: disease
Association: gene-disease associations from automated text-mining of biomedical literature
Measurement: association by text-mining

Genes (83):
- GNRH1 (gonadotropin releasing hormone 1)
- SHBG (sex hormone binding globulin)
- INS (insulin)
- PRL (prolactin)
- AMH (anti-Mullerian hormone)
- SULT2A1 (sulfotransferase family 2A member 1)
- PHGDH (phosphoglycerate dehydrogenase)
- DENND1A (DENN domain containing 1A)
- LEP (leptin)
- BMP15 (bone morphogenetic protein 15)
- TRH (thyrotropin releasing hormone)
- IGF1 (insulin like growth factor 1)
- GFER (growth factor, augmenter of liver regeneration)
- FSHR (follicle stimulating hormone receptor)
- INSR (insulin receptor)
- POMC (proopiomelanocortin)
- STAR (steroidogenic acute regulatory protein)
- HSD3B1 (hydroxy-delta-5-steroid dehydrogenase, 3 beta- and steroid delta-isomerase 1)
- PTBP3 (polypyrimidine tract binding protein 3)
- ESR1 (estrogen receptor 1)
- ZFP36L2 (ZFP36 like 2 zinc finger CCCH-type)
- LHCGR (luteinizing hormone/choriogonadotropin receptor)
- FBN3 (fibrillin 3)
- OTOA (otoancorin)
- PGR (progesterone receptor)
- GH1 (growth hormone 1)
- IGFBP1 (insulin like growth factor binding protein 1)
- GDF9 (growth differentiation factor 9)
- INHA (inhibin subunit alpha)
- HAAO (3-hydroxyanthranilate 3,4-dioxygenase)
- CYP19A1 (cytochrome P450 family 19 subfamily A member 1)
- PAPSS2 (3'-phosphoadenosine 5'-phosphosulfate synthase 2)
- GHRL (ghrelin and obestatin prepropeptide)
- AMHR2 (anti-Mullerian hormone receptor type 2)
- FST (follistatin)
- DSPP (dentin sialophosphoprotein)
- PGF (placental growth factor)
- SLC32A1 (solute carrier family 32 member 1)
- CRTC2 (CREB regulated transcription coactivator 2)
- KNL1 (kinetochore scaffold 1)
- POU2F1 (POU class 2 homeobox 1)
- ESR2 (estrogen receptor 2)
- SPATA21 (spermatogenesis associated 21)
- YBX2 (Y-box binding protein 2)
- TAGLN2 (transgelin 2)
- SEM1 (SEM1 26S proteasome subunit)
- CYTL1 (cytokine like 1)
- GALP (galanin like peptide)
- NR5A1 (nuclear receptor subfamily 5 group A member 1)
- CYP17A1 (cytochrome P450 family 17 subfamily A member 1)
- PPP1R12A (protein phosphatase 1 regulatory subunit 12A)
- THADA (THADA armadillo repeat containing)
- MN1 (MN1 proto-oncogene, transcriptional regulator)
- IGFBP2 (insulin like growth factor binding protein 2)
- SP6 (Sp6 transcription factor)
- MGST1 (microsomal glutathione S-transferase 1)
- CCND2 (cyclin D2)
- IGFBP3 (insulin like growth factor binding protein 3)
- NGF (nerve growth factor)
- HSD17B3 (hydroxysteroid 17-beta dehydrogenase 3)
- DRD3 (dopamine receptor D3)
- COG2 (component of oligomeric golgi complex 2)
- ADRA1B (adrenoceptor alpha 1B)
- INSIG2 (insulin induced gene 2)
- AFM (afamin)
- AR (androgen receptor)
- TRIM25 (tripartite motif containing 25)
- SERPINE1 (serpin family E member 1)
- NPY (neuropeptide Y)
- TRPC6 (transient receptor potential cation channel subfamily C member 6)
- MIR133B (microRNA 133b)
- DCPS (decapping enzyme, scavenger)
- NDUFS7 (NADH:ubiquinone oxidoreductase core subunit S7)
- GH2 (growth hormone 2)
- UST (uronyl 2-sulfotransferase)
- PLG (plasminogen)
- HHIP (hedgehog interacting protein)
- NR5A2 (nuclear receptor subfamily 5 group A member 2)
- DRD2 (dopamine receptor D2)
- ACACA (acetyl-CoA carboxylase alpha)
- HSPE1 (heat shock protein family E (Hsp10) member 1)
- MAPK3 (mitogen-activated protein kinase 3)
- SLC17A6 (solute carrier family 17 member 6)
